Set: COPII-coated vesicle budding
Species: Homo sapiens
Database: Harmonizome dataset GO Biological Process Annotations 2025
Description: The evagination of an endoplasmic reticulum membrane, resulting in formation of a COPII-coated vesicle. (Gene Ontology, GO_0090114)
Link: http://amigo.geneontology.org/amigo/term/GO:0090114
Set type: biological process
Association: gene-biological process associations from curated gene annotations
Measurement: association by literature curation

Genes (39):
- CIDEB (cell death inducing DFFA like effector b)
- CSNK1D (casein kinase 1 delta)
- CUL3 (cullin 3)
- KLHL12 (kelch like family member 12)
- MIA3 (MIA SH3 domain ER export factor 3)
- PDCD6 (programmed cell death 6)
- PEF1 (penta-EF-hand domain containing 1)
- PPP6C (protein phosphatase 6 catalytic subunit)
- PREB (prolactin regulatory element binding)
- RAB1A (RAB1A, member RAS oncogene family)
- SAR1A (secretion associated Ras related GTPase 1A)
- SAR1B (secretion associated Ras related GTPase 1B)
- SCAP (SREBF chaperone)
- SEC13 (SEC13 homolog, nuclear pore and COPII component)
- SEC23A (SEC23 homolog A, COPII component)
- SEC23B (SEC23 homolog B, COPII component)
- SEC24A (SEC24 homolog A, COPII component)
- SEC24B (SEC24 homolog B, COPII component)
- SEC24C (SEC24 homolog C, COPII component)
- SEC24D (SEC24 homolog D, COPII component)
- SEC31A (SEC31 homolog A, COPII component)
- SEC31B (SEC31 homolog B, COPII component)
- SURF4 (surfeit 4)
- TBC1D20 (TBC1 domain family member 20)
- TMED10 (transmembrane p24 trafficking protein 10)
- TMED2 (transmembrane p24 trafficking protein 2)
- TRAPPC1 (trafficking protein particle complex subunit 1)
- TRAPPC11 (trafficking protein particle complex subunit 11)
- TRAPPC12 (trafficking protein particle complex subunit 12)
- TRAPPC2 (trafficking protein particle complex subunit 2)
- TRAPPC2L (trafficking protein particle complex subunit 2L)
- TRAPPC3 (trafficking protein particle complex subunit 3)
- TRAPPC4 (trafficking protein particle complex subunit 4)
- TRAPPC5 (trafficking protein particle complex subunit 5)
- TRAPPC6A (trafficking protein particle complex subunit 6A)
- TRAPPC8 (trafficking protein particle complex subunit 8)
- VAPA (VAMP associated protein A)
- VAPB (VAMP associated protein B and C)
- ZNF547 (zinc finger protein 547)
